Organism: Mus musculus
Source: MSigDB 2026.2.Mm, GO molecular function

Members (5):
Blvrb, Gapdh, Gapdhrt, Gapdhrt2, Nos1

Set: GOMF_PEPTIDYL_CYSTEINE_S_NITROSYLASE_ACTIVITY
peptidyl-cysteine S-nitrosylase activity
Exact source: GO:0035605
